# glycine transport

Organism: Caenorhabditis elegans
Source: Gene Ontology annotations
Aspect: biological process
Evidence codes: IBA biological aspect of ancestor; IEA electronic annotation

The directed movement of glycine, aminoethanoic acid, into, out of or within a cell, or between cells, by means of some agent such as a transporter or pore.

Genes annotated directly (2):
- C09E8.1 (Sodium-and chloride-dependent glycine transporter 2): involved in, IEA
- unc-47 (Vesicular GABA transporter): involved in, IBA

Further genes annotated to more specific terms (4):
- snf-10 (Transporter)
- snf-6 (Sodium-dependent acetylcholine transporter)
- snf-12 (Sodium-dependent transporter snf-12)
- snf-1 (Sodium: Neurotransmitter symporter Family)

Identifier: GO:0015816
Parent terms: is a neutral amino acid transport; is a carboxylic acid transport; is a nitrogen compound transport
Child terms with annotated genes: glycine import across plasma membrane (4)
